microRNA set: Ap5m1
Species: Mus musculus
Database: miEAA, miRTarBase mature

microRNAs (2):
mmu-miR-3470a, mmu-miR-425-5p
